BNC1 (basonuclin zinc finger protein 1)
Homo sapiens, ChEA3 tissue library, liver

Content: genes co-expressed with the factor in samples of this tissue

Co-expressed genes (300):
SRPX, PTGIS, ACTG1, ADAMTS9, GLI3, HS3ST2, BNC2, HEG1, WT1, GPR143, NDN, PDPN, IGSF10, TAFA3, PLK2, RSPO1, WNT4, LRRC75A, EDNRA, MAP1B, TBC1D1, SULF2, ZFPM2, ITGA8, KLHL4,
CADM3, EFEMP1, SMTNL2, CDCA7L, VPS35L, DOK5, VGLL4, RUNX1T1, PAPLN, BOC, CAND2, ST3GAL5, PRKD1, CPXM1, SLC35B4, VAMP3, ARHGEF10, PLAAT5, GXYLT2, ALOX15, DCLK1, WARS1, ROR1, CCNI, IFI16,
CTD-2015H6.2, CTSB, TATDN2P3, MKNK2, DOCK11, GPNMB, HSPB7, RPL21P133, C7, COLEC12, PDGFRA, OR11I1P, LGI2, ANK3, CDH11, MEST, NAP1L4, VIM, PDE1A, SNRPCP17, PCDH17, CNN2, AMHR2, RGL1, RP11-44N17.2,
RAB7B, MAGEL2, CLDN11, PPP4R1, TNFRSF1A, RPL36AP40, KCTD8, RP11-428I12.1, SARS1, LRFN5, PKHD1L1, CARS2, USP9YP26, NDRG4, NACA, EVC2, REC8, CCT2, ADAM33, AP2M1, MRPS15, CFL1P3, RP11-43P8.2, EGFL6, DES,
LMO4, VSIG4, RFLNA, SLIT3, KCNIP1, LRRN4, NPC2, COX5BP6, GALNT9, SOD2P1, RNPS1, RPS6KA2, RNF41, TMEM187, HTRA1, DPYSL3, LCMT1, GNS, MAT2A, RBM45, OSR1, MAPK6P2, SGCG, FBLN2, RP13-619I2.2,
EFNB3, MS4A4A, PTPN1, TXNDC5, SNRPD2P1, RPL26, UAP1L1, RP11-305O4.2, PDGFD, ARHGAP28, PLPP4, WNT2B, DHFRP2, ADAMTS15, DENND4C, NXN, PROCR, NTNG1, CMTM3, SAP30BP, CRTAP, OSBPL9P4, TNFRSF9, ATG7, MRAS,
LRRTM1, RP11-77P16.3, NSG1, TNPO3, TAF11, DIP2C, MN1, CDY22P, DNTTIP1, SPATA8, AC079987.2, TBC1D3H, SH3GLB1, ALDH1A3, PRDM6, BCAT1, VDAC1, GATA6, ATP6V1H, BRINP2, EIF3L, FNTA, RP11-1053O12.1, CRK, ADAMTS1,
HS2ST1, VLDLR, MRPL53P1, ELAPOR2, FZD1, PGM2, PNMA2, CRYGN, MSRB3, ADGRL3, RP11-170N16.1, MAPKAP1, LYPLA1P1, CNOT6, GALNT1, PCDH10, LRRC47, PCDHAC2, TNPO1, TNFRSF8, MEIS2, PODXL, ILDR2, SERPINH1, TMEM132C,
NLGN1, SGCD, CRISPLD1, FKBP14, CAND1, TMIGD3, ENSAP1, TRPC4, ZMYM4, RP11-491H9.3, DYNC2H1, SNX17, IL6ST, NPY2R, VAPA, NUDCD1, HAND2, NCS1, SH3PXD2B, EFNA5, RRAGC, COL8A2, TSHZ3, CD200, CDC16,
SEL1L3, CCDC184, RSPO3, NARS1, ARHGEF2, EXOC1, DDR2, SLIT2, MAP3K12, TUBA1A, LAMA4, PLXNA4, AC011155.1, ASIC2, FOCAD, SERPINB4, DDIT4L, GNA11, RP11-281H11.2, ZMIZ1, DYM, RP11-351I21.6, YY1, ADAMTS3, TRPM3,
WDR19, RP11-370P15.1, RAB34, KDM1A, DCTD, MORF4L1, POGLUT1, MARVELD1, GLG1, PYGM, SLC7A11, SNX6, R3HDM2P1, SASH1, PCDH7, PLAT, NRP2, ZNF827, RP11-561N12.5, UBE2I, EIF3F, GLTP, MYL12A, NF2, KCTD10,
IFNE, ARMC9, CHAC1, BTBD10, NEO1, NEUROG3, ARHGAP24, CLIC4, ZNF286A, DZIP1, MAGED2, RP4-775C13.3, RBMS3, RPL4, TUBB6, ABR, EIF1, MYO5A, ATP5F1A, MAPKAPK2, BAG5, VPS35, EZR, ASPHD2, KCND2
